Spleen - Erythrocytes (cell type enriched in tissue)
Homo sapiens, Human Protein Atlas

Genes (50):
- AHSP (alpha hemoglobin stabilizing protein)
- ALAS2 (5'-aminolevulinate synthase 2)
- ANK1 (ankyrin 1)
- BPGM (bisphosphoglycerate mutase)
- CA1 (carbonic anhydrase 1)
- CA2 (carbonic anhydrase 2)
- CTSE (cathepsin E)
- DMTN (dematin actin binding protein)
- EPB42 (erythrocyte membrane protein band 4.2)
- ERFE (erythroferrone)
- GATA1 (GATA binding protein 1)
- GLRX5 (glutaredoxin 5)
- GYPA (glycophorin A (MNS blood group))
- GYPB (glycophorin B (MNS blood group))
- HBA1 (hemoglobin subunit alpha 1)
- HBA2 (hemoglobin subunit alpha 2)
- HBB (hemoglobin subunit beta)
- HBD (hemoglobin subunit delta)
- HBG1 (hemoglobin subunit gamma 1)
- HBG2 (hemoglobin subunit gamma 2)
- HBM (hemoglobin subunit mu)
- HBQ1 (hemoglobin subunit theta 1)
- HEMGN (hemogen)
- HEPACAM2 (HEPACAM family member 2)
- IFIT1B (interferon induced protein with tetratricopeptide repeats 1B)
- KLC3 (kinesin light chain 3)
- KLF1 (KLF transcription factor 1)
- MFSD2B (MFSD2 lysolipid transporter B, sphingolipid)
- MYL4 (myosin light chain 4)
- OR10Z1 (olfactory receptor family 10 subfamily Z member 1)
- OR2W3 (olfactory receptor family 2 subfamily W member 3)
- OSBP2 (oxysterol binding protein 2)
- PAQR9 (progestin and adipoQ receptor family member 9)
- PDZK1IP1 (PDZK1 interacting protein 1)
- PLEK2 (pleckstrin 2)
- RHAG (Rh associated glycoprotein)
- RHCE (Rh blood group CcEe antigens)
- RNF182 (ring finger protein 182)
- RUNDC3A (RUN domain containing 3A)
- SLC25A39 (solute carrier family 25 member 39)
- SLC4A1 (solute carrier family 4 member 1 (Diego blood group))
- SNCA (synuclein alpha)
- SPTA1 (spectrin alpha, erythrocytic 1)
- SPTB (spectrin beta, erythrocytic)
- TFR2 (transferrin receptor 2)
- TMCC2 (transmembrane and coiled-coil domain family 2)
- TRIM10 (tripartite motif containing 10)
- TRIM58 (tripartite motif containing 58)
- TSPO2 (translocator protein 2)
- XK (X-linked Kx blood group antigen, Kell and VPS13A binding protein)
